# fatty acid metabolic process

Organism: Candida tropicalis MYA-3404
Source: Gene Ontology annotations
Aspect: biological process
Evidence codes: IEA electronic annotation

The chemical reactions and pathways involving fatty acids, aliphatic monocarboxylic acids liberated from naturally occurring fats and oils by hydrolysis.

Genes annotated directly (3):
- POX1-3 (acyl-CoA oxidase): acts upstream of or within, IEA
- PXP2 (Pxp2p): acts upstream of or within, IEA
- POX1 (Pox1p): acts upstream of or within, IEA

Further genes annotated to more specific terms (31):
ACC1 ACP1 ACP12 ALK8 CAT2 CCC1 CCC2 CEM1 CTF1 CTRG_00959 CTRG_02996 CTRG_04406 CTRG_04781 DES1 ERG25 ERG251 ERG3 FAD2 FAD3 FAS1 FAS2 FOX2 FTH1 LAB5 OLE1
OLE2 PEX5 PPT2 SLD1 SPT23 SUR2

Identifier: GO:0006631
Synonyms: fatty acid metabolism
Parent terms: is a lipid metabolic process; is a monocarboxylic acid metabolic process
Child terms with annotated genes: very long-chain fatty acid metabolic process (1); long-chain fatty acid metabolic process (1); fatty acid biosynthetic process (20); fatty acid catabolic process (7); lipoate metabolic process (2); fatty acid oxidation (7); unsaturated fatty acid metabolic process (9); medium-chain fatty acid metabolic process (1)
